microRNA set: outer kinetochore (GO:0000940)
Species: Mus musculus
Database: miEAA, GO Annotations indirect mature

microRNAs (25):
mmu-miR-363-5p, mmu-miR-199a-5p, mmu-miR-149-5p, mmu-miR-135b-5p, mmu-miR-7a-5p, mmu-miR-674-5p, mmu-miR-335-3p, mmu-miR-362-3p, mmu-miR-5110, mmu-miR-668-3p, mmu-miR-3473d, mmu-miR-425-5p, mmu-miR-3473c, mmu-miR-717, mmu-miR-24-3p, mmu-miR-466i-3p, mmu-miR-125a-3p, mmu-miR-7b-5p, mmu-miR-3078-5p, mmu-miR-135a-5p, mmu-miR-762, mmu-miR-3097-3p, mmu-miR-501-5p, mmu-miR-590-3p, mmu-miR-329-3p
